Gene group: Fk506-binding proteins (FKBP)
Species: Drosophila melanogaster
Database: FlyBase gene groups
Identifier: FBgg0000947
Parent terms: subgroup of Peptidyl-propyl cis-trans isomerases (PPI)

Members (8):
- CG14715 (uncharacterized protein)
- CG1847 (uncharacterized protein)
- Fkbp12 (FK506-binding protein 12kD)
- Fkbp14 (FK506-binding protein 14)
- Fkbp39 (FK506-binding protein 39kD)
- Fkbp59 (FK506-binding protein 59kD)
- shu (shutdown)
- zda (zonda)
